Gene group: Signal transduction and activation of RNA metabolism family (KHDRBS)
Species: Homo sapiens
Database: HGNC gene groups
Identifier: HGNC group 1275

Members (3):
- KHDRBS1 (KH RNA binding domain containing, signal transduction associated 1)
- KHDRBS2 (KH RNA binding domain containing, signal transduction associated 2)
- KHDRBS3 (KH RNA binding domain containing, signal transduction associated 3)
